Disease: Glycogen storage disease due to muscle phosphorylase kinase deficiency
Species: Homo sapiens
Database: Orphanet rare diseases and associated genes
Description: Glycogen storage disease due to muscle phosphorylase kinase (PhK) deficiency is a benign inborn error of glycogen metabolism characterized by exercise intolerance.
Identifier: ORPHA:715
Parent terms: is a Glycogen storage disease due to phosphorylase kinase deficiency; is a Muscular glycogenosis

Associated genes (2):
- PHKA1 (phosphorylase kinase regulatory subunit alpha 1): disease-causing germline mutation(s)
- PHKG1 (phosphorylase kinase catalytic subunit gamma 1): candidate gene tested, (not yet assessed)
